microRNA set: UBE2O
Species: Homo sapiens
Database: miEAA, NPInter mature

microRNAs (9):
- hsa-miR-877-3p
- hsa-miR-371a-3p
- hsa-miR-609
- hsa-miR-744-3p
- hsa-miR-328-3p
- hsa-miR-505-3p
- hsa-miR-2116-3p
- hsa-miR-188-3p
- hsa-miR-93-3p
